Organism: Mus musculus
Source: Gene Ontology annotations
Aspect: biological process
Evidence codes: IDA direct assay; IEP expression pattern; IMP mutant phenotype

Genes annotated directly (1):
- Fbxl20 (F-box and leucine-rich repeat protein 20): involved in, IDA (occurs in glutamatergic synapse; occurs in hippocampal formation) PMID:17803915; IEP (occurs in glutamatergic synapse; occurs in hippocampal formation) PMID:17803915; IMP (occurs in glutamatergic synapse; occurs in hippocampal formation) PMID:17803915

GO term: regulation of protein catabolic process at presynapse, modulating synaptic transmission
Any process that modulates synaptic transmission by regulating a catabolic process occurring at a presynapse.
Identifier: GO:0099575
Parent terms: is a regulation of protein catabolic process; is a presynaptic modulation of chemical synaptic transmission
